Organism: Homo sapiens
Source: ChEA3 tissue library, innate immunity
Content: genes co-expressed with the factor in samples of this tissue

Co-expressed genes (300):
RP11-814E24.1, MECOM, SLC4A5, SCN2B, MC2R, CDC27P1, HOXB13, KSR2, NAV3, PDE10A, AC156455.2, DNAI4, GALNT9, CTC-431G16.3, NHERF2, RP11-492I2.1, SRRM4, MTND2P7, IRAK1BP1, HLA-V, AGXT2, CDY1B, DLGAP2, MRPS16P3, MROH7,
CFAP74, AC073551.1, NRN1, PNPT1P2, ANXA8L1, FAM197Y8, CDIN1, GAGE13, KDELR1, FAM120C, OLA1P2, H4C15, REXO1L1P, OR6C3, PPIAL4G, VN1R79P, OR51C1, OR9Q1, CR392000.1, CDH19, PIPSL, GJD2, GEMIN6, OR4G1P, GOLGA6L22,
TMEM220, VWDE, THAP12P4, RP11-229P13.2, AC073065.3, CLDN4, RP11-24B13.2, AC006509.7, IGSF9, KRT18P13, RP11-707M1.1, EXPH5, NFYAP1, MTCO1P1, TTC19, MARVELD3, SAG, PGM5P2, EYA1, HAS2, OSBPL6, RP11-324H7.1, KLHL30, RP11-93O17.2, MYLK3,
COL8A1, MGAT4C, RNF152, SRGAP1, DCD, NMD3, ZNF280B, RP11-473E1.1, PCDHA5, AC004386.4, UNC93A, FAM107A, RIMS2, RP5-837O21.8, MCF2L2, CHST6, LETM1, NAALADL2, DRC11, GOLGA6L2, CHST12, PRRT2, AL023875.1, HNRNPA1P54, DIP2C-AS1,
TMPRSS4, NEUROD1, SPP2, CYP3A5, RIC8B, SCYL3, AC079355.1, SLC9A4, SIX3, ANKS1B, TTLL5, KCNJ6, ZNF527, MAB21L3, SENP5, RP11-313I2.5, PIWIL3, DEPDC4, EEF1A1P31, SKINT1L, SPINK9, U2AF1L4, PLAG1, PRKAR2A, ABCC9,
GRM2, CPEB1, RP11-578F21.4, KRT26, RASEF, PGBD4, ARID5B, GSTO2, BMPR1B, KRT15, ZNF66, AC008132.13, RP11-350O14.18, PCDHB1, AGO2, ZC3H8, MINAR2, SPATA17, ZBTB8B, RP5-994D16.11, CRPPA, COL28A1, TOGARAM2, GRAMD4P3, TBC1D8B,
PLD5, ASB3, KRT24, NPFFR1, CTD-2062F14.2, SLC4A1, SULT1B1, LRRC74BNL, UBXN6, SLC24A2, ATP4A, FRK, RPL23AP86, TPM4P1, AC008914.1, SCRG1, GOLGA6L6, GLIPR1L2, CYP46A4P, HEPACAM, RPS6KA5, PLA2R1, YPEL5P3, SLC13A5, FGF13,
RAD54L2, OR7C2, GS1-388B5.4, OR2AJ1, FLRT2, CTB-95D12.1, Z97634.3, RP11-307A17.2, FOLH1, RP11-953B20.2, ABCA4, ADAMTSL3, ATAD3C, ADAM32, ARHGEF26, SHISA2, CLDN11, OR51N1P, KCNE4, ETFBKMT, AP002962.1, FAM124A, HTN1, TMEM212, ZNF462,
GYG2P1, DRD3, CETN1, CCBE1, RP11-629F19.1, GRM6, RP11-356I18.1, MTND2P4, RP11-111M22.2, RP5-928E24.4, CTD-3051L14.13, L2HGDH, ZNF835, GUSBP3, GPLD1, RP11-344L13.1, PPM1K, DEFB113, RARRES2P9, WDR31, UPK1A, OR4K12P, NEK5, RP11-354K4.1, CA5A,
KLRD1, RP11-323C15.1, GAGE2A, GABBR2, AC073333.1, LIX1, CU104787.1, OR2J3, POTEC, DPP6, FBXL18, GCNT3, ZBTB25, DAZ4, RP11-60C6.6, AC109486.1, AC008565.1, EFCAB12, CEP41, CUL4AP1, OR6M2P, AC018696.1, KRT17P4, CFHR4, KYNUP3,
KLHL34, CFAP69, RP11-684B20.1, USP17L1, RP11-681L4.2, HERC2P8, HERC2P5, RP11-749H20.3, ERBB3, RP11-38O23.4, MRPS23, SCGB2A2, BTBD9, TSEN2P1, RP11-66N5.2, LIPH, ZNF397, ALG14, MUC22, RILPL1, OR52R1, RPS3AP46, NOX3, RP11-736G13.2, PKD1L2,
AC064853.3, PRDX2P2, SERPINA15P, COG8, RP11-160C18.5, HMGB3P12, OR8I1P, RP11-373N24.2, OR2AI1P, OR7E91P, WFDC1, TSPY3, OR52B1P, ZNF688, ACTL9, ZNF26, LHX9, NEK4P3, CTD-2537L20.1, MTCYBP20, RP11-424E7.5, KRT18P36, AC000095.12, MANSC1, SPATA31A5

Transcription factor: TCF21 (transcription factor 21)
